GO term: semaphorin receptor complex
Species: Caenorhabditis elegans
Database: Gene Ontology annotations
Description: A stable binary complex of a semaphorin and a plexin, together forming a functional semaphorin receptor.
Identifier: GO:0002116
Synonyms: plexin-neurophilin complex
Parent terms: is a signaling receptor complex
Aspect: cellular component
Evidence codes: IBA biological aspect of ancestor

Genes annotated directly (2):
- plx-1 (Sema domain-containing protein): part of, IBA
- plx-2 (Plexin-2): part of, IBA
